Organism: Homo sapiens
Source: HGNC gene groups

Members (1):
- SLC61A1

Gene group: Solute carrier family 61 (SLC61)
References: PMID:21464289.
Identifier: HGNC group 2210
Parent terms: subgroup of Solute carrier families (SLC)
